Set: HP_BRUXISM
Species: Homo sapiens
Database: MSigDB 2026.2.Hs, Human Phenotype Ontology
Description: Bruxism. Bruxism is characterized by the grinding of the teeth including the clenching of the jaw and typically occur during sleep. [PMID:29926505]
Exact source: HP:0003763

Members (45):
- ADNP (activity dependent neuroprotector homeobox)
- AFF3 (ALF transcription elongation factor 3)
- AHDC1 (AT-hook DNA binding motif containing 1)
- ANK3 (ankyrin 3)
- ATG7 (autophagy related 7)
- CACNA1B (calcium voltage-gated channel subunit alpha1 B)
- CACNA2D1 (calcium voltage-gated channel auxiliary subunit alpha2delta 1)
- CAMK2B (calcium/calmodulin dependent protein kinase II beta)
- CDKL5 (cyclin dependent kinase like 5)
- CERT1 (ceramide transporter 1)
- CRELD1 (CRELD disulfide isomerase 1)
- DHX30 (DExH-box helicase 30)
- EEF1A2 (eukaryotic translation elongation factor 1 alpha 2)
- FOXG1 (forkhead box G1)
- GABBR2 (gamma-aminobutyric acid type B receptor subunit 2)
- GNB2 (G protein subunit beta 2)
- GRIN1 (glutamate ionotropic receptor NMDA type subunit 1)
- H4C5 (H4 clustered histone 5)
- HNRNPK (heterogeneous nuclear ribonucleoprotein K)
- HTT (huntingtin)
- ITPR1 (inositol 1,4,5-trisphosphate receptor type 1)
- KDM6B (lysine demethylase 6B)
- KIF15 (kinesin family member 15)
- LGI1 (leucine rich glioma inactivated 1)
- MBD5 (methyl-CpG binding domain protein 5)
- MECP2 (methyl-CpG binding protein 2)
- MYT1L (myelin transcription factor 1 like)
- NEXMIF (neurite extension and migration factor)
- NTNG2 (netrin G2)
- PDE2A (phosphodiesterase 2A)
- PGAP3 (post-GPI attachment to proteins phospholipase 3)
- PTRHD1 (peptidyl-tRNA hydrolase domain containing 1)
- PUS7 (pseudouridine synthase 7)
- RHOBTB2 (Rho related BTB domain containing 2)
- RNU2-2 (RNA, U2 small nuclear 2)
- SHANK3 (SH3 and multiple ankyrin repeat domains 3)
- SPOUT1 (SPOUT domain containing methyltransferase 1)
- SPTBN1 (spectrin beta, non-erythrocytic 1)
- TM2D3 (TM2 domain containing 3)
- TRAPPC9 (trafficking protein particle complex subunit 9)
- VPS13A (vacuolar protein sorting 13 homolog A)
- WDR83OS (WD repeat domain 83 opposite strand)
- ZBTB18 (zinc finger and BTB domain containing 18)
- ZEB2 (zinc finger E-box binding homeobox 2)
- ZFX (zinc finger protein X-linked)
